Gene list: PMC3180440__F3
Species: Homo sapiens
Database: Harmonizome dataset PFOCR Pathway Figure Associations 2024
Description: Regulation of the late myogenic transcriptional program by the kinome (Pathway Figure Optical Character Recognition, )
Study: PMC3180440
Link: https://pfocr.wikipathways.org/figures/PMC3180440__F3.html
Set type: pathway
Association: protein-pathway associations extracted from figures in published literature
Measurement: association by literature curation

Genes (8):
- PDK2 (pyruvate dehydrogenase kinase 2)
- CDK9 (cyclin dependent kinase 9)
- PDK1 (pyruvate dehydrogenase kinase 1)
- CDH2 (cadherin 2)
- CTNNB1 (catenin beta 1)
- NFATC3 (nuclear factor of activated T cells 3)
- MTOR (mechanistic target of rapamycin kinase)
- AKT2 (AKT serine/threonine kinase 2)
